Estradiol Measurement
Homo sapiens, Harmonizome dataset DisGeNET Gene-Phenotype Associations

Is a quantification of circulating estradiol a circulating steriod sex hormone. (Experimental Factor Ontology, EFO_0004697)

Link: https://www.disgenet.org/browser/0/1/0/C0337434
Set type: phenotype
Association: gene-phenotype associations curated from genetic association studies
Measurement: genetic association by data aggregation from genome-wide association and other genetic association studies

Genes (20):
ANO2, BAIAP2L1, C2CD4C, CD68, CEP83, CYP19A1, DSCAM, EHD3, GCKR, JAK1, JMJD1C, PLCB1, PLXNC1, PPP1R12B, RFX8, SHANK2, SHBG, SLCO1B1, SPPL2A, TP53
